# Tongue Neoplasms

Organism: Xenopus laevis
Source: Alliance of Genome Resources disease annotations
Evidence codes: IEA electronic annotation

Tumors or cancer of the TONGUE.

Associated genes (4):
- rictor.S (RPTOR independent companion of MTOR, complex 2 S homeolog): marker via orthology, IEA based on RICTOR (Hsa)
- rictor.L (RPTOR independent companion of MTOR, complex 2 L homeolog): marker via orthology, IEA based on RICTOR (Hsa)
- fgfr3.S (fibroblast growth factor receptor 3 (achondroplasia, thanatophoric dwarfism) S homeolog): marker via orthology, IEA based on FGFR3 (Hsa)
- fgfr3.L (fibroblast growth factor receptor 3 (achondroplasia, thanatophoric dwarfism) L homeolog): marker via orthology, IEA based on FGFR3 (Hsa)

Further genes annotated to more specific terms (68):
ccnd1.L ada.2.S slc7a5.L met.S junb.L fos.L jund.2.L fancm.L mmp9.2.L mtus1.L fancc.L hgf.L slc1a5.L slc3a2.L jund.2.S ada.S fosb.L mmp9.2.S erbb3.S cav2.L cdkn1a.S jun.L hgf.S fosl2.S fosl1.S
slc1a5.S sox2.S brinp3.L adipoq.L adipoq.S birc2.L slc7a5.S met.L jun.S junb.S brinp3.S fancg.S fubp1.S fanci.L wdpcp.L ada.L slc7a11.L sox2.L map2k4.S ccnd1.S bcl2.S bcl2.L map2k4.L jund.S cav2.S
fosl1.L fos.S bub1b.L mtus1.S slc7a11.S erbb3.L fosl2.L mmp9.S birc2.S erbb4.S cdkn1a.L slc3a2.S erbb4.L fubp1.L fosb.S fancl.L jund.L fancf.L

Identifier: DOID:9005873
Synonyms: tongue neoplasm; tongue neoplasms
Parent terms: is a tongue disease; is a Mouth Neoplasms
Child terms with annotated genes: congenital heart defects, hamartomas of tongue, and polysyndactyly (1); tongue cancer (67)
